Organism: Rattus norvegicus
Source: Rat Genome Database disease ontology annotations
Evidence codes: ISO sequence orthology

Genes annotated directly (2):
- Pfkm (phosphofructokinase, muscle): ISO from ClinVar
- Pex12 (peroxisomal biogenesis factor 12): ISO from OMIM; ISO from ClinVar PMID:10527683

Disease: peroxisome biogenesis disorder 3B
A peroxisome biogenesis disorder that has material basis in homozygous or compound heterozygous mutation in the PEX12 gene on chromosome 17.
Identifier: DOID:0081241
Synonyms: PDB3B; Peroxisomal Biogenesis Disorder 3B; PEROXISOME BIOGENESIS DISORDER TYPE 3B
Parent terms: is a autosomal recessive disease; is a peroxisomal biogenesis disorder
